GO term: endonucleolytic cleavage of tricistronic rRNA transcript (SSU-rRNA, 5.8S rRNA, LSU-rRNA)
Species: Caenorhabditis elegans
Database: Gene Ontology annotations
Description: Endonucleolytic cleavage of a pre-rRNA molecule originally produced as a tricistronic rRNA transcript that contains the Small SubUnit (SSU) rRNA, the 5.8S rRNA, and the Large SubUnit (LSU) rRNA, in that order, from 5' to 3' along the primary transcript. Primary ribosomal RNA transcripts with three genes, in this order, are produced in the nuclei of many eukaryotic species, including S. cerevisiae.
Identifier: GO:0000479
Parent terms: is a rRNA processing
Child terms with annotated genes: endonucleolytic cleavage in ITS1 to separate SSU-rRNA from 5.8S rRNA and LSU-rRNA from tricistronic rRNA transcript (SSU-rRNA, 5.8S rRNA, LSU-rRNA) (10); cleavage in ITS2 between 5.8S rRNA and LSU-rRNA of tricistronic rRNA transcript (SSU-rRNA, 5.8S rRNA, LSU-rRNA) (3); endonucleolytic cleavage to generate mature 3'-end of SSU-rRNA from (SSU-rRNA, 5.8S rRNA, LSU-rRNA) (1); endonucleolytic cleavage to generate mature 5'-end of SSU-rRNA from (SSU-rRNA, 5.8S rRNA, LSU-rRNA) (5); endonucleolytic cleavage in 5'-ETS of tricistronic rRNA transcript (SSU-rRNA, 5.8S rRNA, LSU-rRNA) (8)
Aspect: biological process
Evidence codes: IBA biological aspect of ancestor

Genes annotated directly (2):
- tag-151 (Pre-rRNA-processing protein TSR1 homolog): involved in, IBA
- Y61A9LA.10 (Bms1-type G domain-containing protein): involved in, IBA

Further genes annotated to more specific terms (19):
F57B10.8 Y54E5B.2 let-716 ZK1127.5 popl-1 ZK792.5 rps-21 rrsr-1 B0280.9 F54C9.9 nol-9 C34E10.10 Y53C12B.1 T02H6.1 rpl-37.1 utp-20 rpl-37.2 T20B12.3 F30A10.9
